# neuregulin receptor activity

Organism: Homo sapiens
Source: Gene Ontology annotations
Aspect: molecular function
Evidence codes: IBA biological aspect of ancestor; IDA direct assay; IEA electronic annotation; ISS sequence or structural similarity

Combining with a neuregulin, a member of the EGF family of growth factors, and transmitting the signal from one side of the membrane to the other to initiate a change in cell activity.

Genes annotated directly (3):
- ERBB3 (erb-b2 receptor tyrosine kinase 3): enables, IBA; IEA
- ERBB4 (erb-b2 receptor tyrosine kinase 4): enables, IDA PMID:12466964; IDA PMID:9275162; IEA
- RTN4R (reticulon 4 receptor): enables, ISS; IEA

Identifier: GO:0038131
Synonyms: NRG receptor activity
Parent terms: is a transmembrane signaling receptor activity
